Adams-Oliver syndrome 3
Xenopus laevis, Alliance of Genome Resources disease annotations

An Adams-Oliver syndrome that has material basis in heterozygous mutation in the RBPJ gene on chromosome 4p15.2.

Identifier: DOID:0061179
Synonyms: AOS3; RBPJ-related condition
Parent terms: is a autosomal dominant disease; is a Adams-Oliver syndrome
Evidence codes: IEA electronic annotation

Associated genes (2):
- rbpj.L (recombination signal binding protein for immunoglobulin kappa J region L homeolog): implicated via orthology, IEA based on RBPJ (Hsa)
- rbpj.S (recombination signal binding protein for immunoglobulin kappa J region S homeolog): implicated via orthology, IEA based on RBPJ (Hsa)
